# DMRTB1 (DMRT like family B with proline rich C-terminal 1)

Organism: Homo sapiens
Source: ChEA3 tissue library, upper GI
Content: genes co-expressed with the factor in samples of this tissue

Co-expressed genes (300):
SIGLEC27P RP11-630H24.3 RP11-28O3.1 TRBV23OR9-2 AC005008.3 AC017104.4 RP11-383B24.3 RP11-846F4.11 MRPS18CP4 RP11-392L5.2 POM121L10P RP11-787P24.2 TRBV6-6 RP11-401G5.1 RP3-431C21.1 PRR20A PRR20B PRR20D PRR20E PRAMEF4 RP11-485B17.5 VN1R71P AL356806.3 OR5AN2P IGBP1P3
TSPY1 RP11-93O17.1 RP1-90J20.14 OR5V1 MEP1AP4 PRR20C ADAM6 MTND3P9 RP11-373D7.1 RP11-3B7.7 RP1-249C1.1 RP11-521C20.1 RP11-457P14.6 CTC-523E23.9 POM121L13P CTD-2643K12.1 AC013467.1 RP5-905H7.7 RP11-131M6.3 RP11-622O11.5 PRM2 TSPY8 AC016831.3 RP11-268I9.4 OR10J9P
TXNP7 RLN3 GLRXP3 GLULP6 RP11-136G2.1 BARHL2 CTB-164L20.1 RP3-461P17.6 MBD3L4 RP1-263J7.2 CYP4F10P SPATA31D1 SNRPCP5 RP11-271K11.1 TRIAP1P1 RP5-879K22.1 MBD3L3 CTB-55P19.1 AC098826.4 IFNA2 DUX4L18 TSPY10 RP5-1147A1.1 LYZL6 RP11-75L1.6
EXOSC3P2 RP11-465K4.4 SPMIP9 HCFC2P1 RP11-699A7.1 PHB2P1 VN1R9P RP11-803B1.2 HSPA8P20 RP11-986E7.2 MGAT2P2 AMYP1 RP11-138C24.2 SNRPCP14 EEF1A1P39 AC073465.2 RP11-79J24.1 CTC-503J8.2 CTC-661I16.2 RP11-863N1.4 RP11-761B3.1 COXFA4P2 RP11-46P12.1 ZYXP1 OR13C7
RHOQP2 OR4H6P RP13-122B23.9 GLYATL1P4 AC016831.5 USP17L8 ZNF705CP MTCO1P21 RP13-324D24.1 AC009161.1 PGBP OBP2A CTD-2555K7.3 RP11-397K18.1 MRPL32P1 RP5-908D6.1 NIFKP8 GAPDHP41 IGHD2-8 RP11-539D10.2 OR2T1 GNG5P5 AC096664.2 BEND3P2 TAAR7P
SNRPCP18 KB-1042C11.1 DUX4L20 DUX4L22 DUX4L23 DUX4L24 RP11-21I4.4 RP11-738O11.12 RP11-740N7.3 IGKV3OR2-5 RP11-703I16.2 VN1R17P RP11-263C16.2 CTB-147N14.7 RP6-166C19.16 COX6CP8 RP5-905H7.4 ELOCP10 ELOCP34 AC087392.1 IFNA4 DUX4L25 LARP7P1 LRRC30 KIR2DP1
KRTAP4-4 RP11-321E2.2 RP11-541H12.1 AC231657.1 AC007967.4 RP11-80N2.2 RP5-905H7.6 AL139333.1 AC139712.1 RP11-237P21.1 RP11-380D15.2 ADAM20P3 RP11-351I24.3 RP11-395B20.2 ZDHHC20P2 KRTAP10-11 RP11-775B15.3 PRAMEF13 ATP5MC1P1 HMGN1P30 DUX4L32 OR10G9 AC134915.1 OR13C3 RP11-12D5.2
RP11-145A3.4 OR8U3 OOSP2 OR5AP2 TRAV6 AC002069.6 RP11-20D14.4 AC009237.13 RP11-478L17.1 PPY2P RP11-118G23.4 RP11-513D4.3 OR5G1P RP11-144A16.4 RP11-312B18.1 RP11-1324A7.2 VN1R5 AC006499.5 RP11-536C10.22 AC005176.1 RP11-536C10.2 IGKV2D-19 OR2W4P PPP1R2C RP11-449D8.3
RP11-736K12.1 CTD-2356P16.6 OR7D4 RP11-136I14.3 RP11-404J24.1 RP11-719C20.1 VDAC2P4 OR11L1 FXYD6P2 FUNDC2P3 RP11-179H18.8 RP11-154D9.1 RP11-428F18.2 RP5-1077B9.5 VN1R70P CT47A11 FTHL18P HMGN2P22 MYCLP1 IGLVIV-59 RP11-547L9.1 RP11-440L16.1 RARRES2P5 TBC1D3P3 DUX4L45
AC005077.5 RP11-587P21.1 RP11-244H18.4 LL0XNC01-177E8.2 MRPS31P1 RP11-962G15.2 YWHAEP4 RP11-790I12.6 RP11-366M4.12 OR5K4 OR11K1P RBM22P13 RP11-760D2.9 IPMKP1 CTC-550B14.10 IGHVII-40-1 OR8I4P MTCO2P5 OR2T3 LA16C-60G3.6 SAR1AP4 TRAJ61 SPACA5B MTATP6P30 AC006499.7
AC012075.1 RP1-73A14.2 RP11-332E19.1 KRT128P RP11-677O4.5 MTCO2P25 RP11-134N8.2 RP11-1396O13.22 AC005040.3 TRBV7-4 RP11-439I14.3 OR6X1 CTC-360J11.7 MTND1P28 CTD-2526A2.5 KRTAP4-2 OFD1P12Y GU182357.5 DUX4L52 KRTAP15-1 H2AC3P MTND4LP21 AF254982.2 CYP4F34P AC171558.2
PRAMEF32P MICC RP11-56P9.11 VN1R68P OR10Z1 OR2A41P RP11-72M10.7 KRTAP4-3 AC004074.4 RP11-359P18.6 CTD-2206N4.1 FAM166AP5 FXYD6P3 IGLV3-17 LA16C-4G1.4 OR5M8 RP11-182E14.1 RP11-32D4.1 RP11-360K13.2 RP11-443C10.3 RP11-548K12.11 RP11-666O2.1 RP11-762J3.1 RP11-983C2.1 AB019438.66
